# negative regulation of protein dephosphorylation (GO:0035308)

Organism: Homo sapiens
Source: miEAA, GO Annotations indirect mature

microRNAs (460):
hsa-miR-184, hsa-miR-3179, hsa-miR-3652, hsa-miR-3190-5p, hsa-miR-4323, hsa-miR-6730-3p, hsa-miR-4498, hsa-miR-920, hsa-miR-4717-5p, hsa-miR-6501-3p, hsa-miR-4683, hsa-miR-6085, hsa-miR-6804-3p, hsa-miR-6862-5p, hsa-miR-6883-5p, hsa-miR-4747-5p, hsa-miR-619-5p, hsa-miR-3150a-3p, hsa-miR-1304-3p, hsa-miR-6876-5p, hsa-miR-513a-3p, hsa-miR-30e-5p, hsa-miR-548a-3p, hsa-miR-4768-3p, hsa-miR-205-3p,
hsa-miR-4525, hsa-miR-6808-3p, hsa-miR-548az-3p, hsa-miR-4455, hsa-miR-6884-5p, hsa-miR-4478, hsa-miR-152-3p, hsa-miR-6790-5p, hsa-miR-3922-3p, hsa-miR-5582-3p, hsa-miR-3065-3p, hsa-miR-4278, hsa-miR-511-3p, hsa-miR-8079, hsa-miR-1245a, hsa-miR-640, hsa-miR-6873-5p, hsa-miR-30d-5p, hsa-miR-125b-5p, hsa-miR-17-5p, hsa-miR-6501-5p, hsa-miR-6821-3p, hsa-miR-577, hsa-miR-6845-3p, hsa-miR-6726-5p,
hsa-miR-377-5p, hsa-miR-581, hsa-miR-6086, hsa-miR-873-5p, hsa-miR-6808-5p, hsa-miR-670-3p, hsa-miR-676-5p, hsa-miR-769-5p, hsa-miR-548f-3p, hsa-miR-4659a-3p, hsa-miR-6829-3p, hsa-miR-5089-5p, hsa-miR-4770, hsa-miR-4430, hsa-miR-8069, hsa-miR-4251, hsa-miR-3614-5p, hsa-miR-6790-3p, hsa-miR-148a-3p, hsa-miR-5197-3p, hsa-miR-561-3p, hsa-miR-34a-3p, hsa-miR-6513-3p, hsa-miR-6716-5p, hsa-miR-30a-3p,
hsa-miR-5681b, hsa-miR-1302, hsa-miR-130b-5p, hsa-miR-513b-3p, hsa-miR-19b-3p, hsa-miR-485-5p, hsa-miR-3670, hsa-miR-450a-1-3p, hsa-miR-551b-5p, hsa-miR-487b-3p, hsa-miR-4693-3p, hsa-miR-6792-5p, hsa-miR-6813-5p, hsa-miR-4510, hsa-miR-6731-5p, hsa-miR-548ar-3p, hsa-miR-4524a-5p, hsa-miR-548ax, hsa-miR-30d-3p, hsa-miR-28-3p, hsa-miR-449b-3p, hsa-miR-606, hsa-miR-3120-5p, hsa-miR-5584-5p, hsa-miR-19a-3p,
hsa-miR-2682-5p, hsa-let-7e-5p, hsa-miR-6827-5p, hsa-miR-30c-1-3p, hsa-miR-4446-3p, hsa-miR-490-5p, hsa-miR-548e-3p, hsa-miR-4269, hsa-miR-4804-5p, hsa-miR-4768-5p, hsa-miR-6077, hsa-miR-6813-3p, hsa-miR-6895-3p, hsa-miR-1236-5p, hsa-miR-6779-5p, hsa-miR-125b-2-3p, hsa-miR-6794-5p, hsa-miR-372-5p, hsa-miR-4741, hsa-miR-196b-5p, hsa-miR-30c-2-3p, hsa-miR-6780a-5p, hsa-miR-183-5p, hsa-miR-4303, hsa-miR-5681a,
hsa-miR-6874-3p, hsa-miR-4434, hsa-miR-519e-5p, hsa-miR-4791, hsa-miR-6761-5p, hsa-miR-203a-3p, hsa-miR-5698, hsa-miR-149-3p, hsa-miR-3913-5p, hsa-miR-548t-3p, hsa-miR-6516-5p, hsa-miR-4781-3p, hsa-miR-3664-3p, hsa-miR-6890-3p, hsa-miR-6730-5p, hsa-miR-6506-5p, hsa-miR-3921, hsa-miR-6745, hsa-miR-1200, hsa-miR-6744-3p, hsa-miR-449c-5p, hsa-miR-7-5p, hsa-miR-6843-3p, hsa-miR-616-5p, hsa-miR-30b-3p,
hsa-miR-1323, hsa-miR-4524b-5p, hsa-miR-1322, hsa-miR-1273h-5p, hsa-miR-1183, hsa-miR-1911-3p, hsa-miR-6891-5p, hsa-miR-30a-5p, hsa-miR-4284, hsa-miR-3689a-3p, hsa-miR-4492, hsa-miR-1224-3p, hsa-miR-619-3p, hsa-miR-4710, hsa-miR-548ao-5p, hsa-miR-548x-5p, hsa-miR-4423-5p, hsa-miR-6134, hsa-miR-10b-3p, hsa-miR-374b-3p, hsa-miR-1468-3p, hsa-miR-3663-3p, hsa-miR-206, hsa-miR-4753-5p, hsa-miR-627-5p,
hsa-miR-7850-5p, hsa-miR-4698, hsa-miR-507, hsa-miR-6785-5p, hsa-miR-1283, hsa-miR-3190-3p, hsa-miR-940, hsa-miR-4324, hsa-miR-1321, hsa-miR-3614-3p, hsa-miR-3173-3p, hsa-miR-1297, hsa-miR-3942-3p, hsa-miR-3122, hsa-miR-4526, hsa-miR-4477a, hsa-miR-874-3p, hsa-miR-5787, hsa-miR-6511a-5p, hsa-miR-212-5p, hsa-miR-3606-5p, hsa-miR-6848-3p, hsa-miR-6836-3p, hsa-miR-2467-3p, hsa-miR-4299,
hsa-miR-5688, hsa-miR-1272, hsa-miR-1207-3p, hsa-miR-6791-3p, hsa-miR-5001-5p, hsa-miR-6778-3p, hsa-miR-3659, hsa-miR-4728-5p, hsa-miR-6500-3p, hsa-miR-147a, hsa-miR-495-3p, hsa-miR-1255b-5p, hsa-miR-548f-5p, hsa-miR-4277, hsa-miR-548aa, hsa-miR-30c-5p, hsa-miR-6756-5p, hsa-miR-4483, hsa-miR-4428, hsa-miR-1252-3p, hsa-miR-496, hsa-miR-4668-5p, hsa-miR-185-5p, hsa-miR-4465, hsa-miR-143-5p,
hsa-miR-939-5p, hsa-miR-7111-5p, hsa-miR-7843-3p, hsa-miR-4658, hsa-miR-185-3p, hsa-miR-6849-3p, hsa-miR-34b-3p, hsa-miR-4695-5p, hsa-miR-3202, hsa-miR-4531, hsa-miR-4505, hsa-miR-1270, hsa-miR-7-2-3p, hsa-miR-593-5p, hsa-miR-4739, hsa-miR-6807-5p, hsa-miR-6893-5p, hsa-miR-6805-5p, hsa-miR-758-3p, hsa-miR-1910-3p, hsa-miR-4653-5p, hsa-miR-5591-5p, hsa-miR-5001-3p, hsa-miR-3606-3p, hsa-miR-510-3p,
hsa-miR-548n, hsa-miR-548g-5p, hsa-miR-7973, hsa-miR-4699-3p, hsa-miR-6763-5p, hsa-miR-557, hsa-miR-887-5p, hsa-miR-223-5p, hsa-miR-4742-3p, hsa-miR-4300, hsa-miR-3612, hsa-miR-1-3p, hsa-miR-504-3p, hsa-miR-4675, hsa-miR-7855-5p, hsa-miR-574-5p, hsa-miR-143-3p, hsa-miR-1293, hsa-miR-4477b, hsa-miR-378a-5p, hsa-miR-515-5p, hsa-miR-708-3p, hsa-miR-625-5p, hsa-miR-4638-5p, hsa-miR-107,
hsa-miR-30b-5p, hsa-miR-613, hsa-miR-6513-5p, hsa-miR-3677-5p, hsa-miR-6735-5p, hsa-miR-3661, hsa-miR-8085, hsa-miR-6878-5p, hsa-miR-373-5p, hsa-miR-744-3p, hsa-miR-127-5p, hsa-miR-4463, hsa-miR-1231, hsa-miR-148b-3p, hsa-miR-548ap-3p, hsa-miR-26a-5p, hsa-miR-4298, hsa-miR-4648, hsa-miR-1343-5p, hsa-miR-4740-3p, hsa-miR-4786-3p, hsa-miR-505-5p, hsa-miR-6876-3p, hsa-miR-4501, hsa-miR-3622b-5p,
hsa-miR-6875-3p, hsa-miR-7851-3p, hsa-miR-455-3p, hsa-miR-539-5p, hsa-miR-4659b-3p, hsa-miR-508-3p, hsa-miR-6129, hsa-miR-6510-5p, hsa-miR-6840-3p, hsa-miR-6864-5p, hsa-miR-3660, hsa-miR-891a-3p, hsa-miR-4723-5p, hsa-miR-6828-5p, hsa-miR-3911, hsa-miR-6127, hsa-miR-6878-3p, hsa-miR-6088, hsa-miR-140-3p, hsa-miR-1307-3p, hsa-miR-873-3p, hsa-miR-3152-3p, hsa-miR-620, hsa-miR-6165, hsa-miR-6854-5p,
hsa-miR-501-5p, hsa-miR-6758-5p, hsa-miR-363-5p, hsa-miR-1238-3p, hsa-miR-4329, hsa-miR-548o-3p, hsa-miR-103a-3p, hsa-miR-1251-3p, hsa-miR-7844-5p, hsa-miR-6759-3p, hsa-miR-6760-5p, hsa-miR-3135b, hsa-miR-6732-5p, hsa-miR-1225-3p, hsa-miR-4722-5p, hsa-miR-802, hsa-miR-6867-5p, hsa-miR-5196-5p, hsa-miR-6090, hsa-miR-3689c, hsa-miR-665, hsa-miR-1255a, hsa-miR-626, hsa-miR-488-3p, hsa-miR-3616-3p,
hsa-miR-6758-3p, hsa-miR-631, hsa-miR-371a-5p, hsa-miR-3689b-3p, hsa-miR-4682, hsa-miR-4494, hsa-miR-4325, hsa-miR-3176, hsa-miR-4684-5p, hsa-miR-6719-3p, hsa-miR-3124-3p, hsa-miR-4761-3p, hsa-miR-4306, hsa-miR-5186, hsa-miR-1275, hsa-miR-513c-3p, hsa-miR-490-3p, hsa-miR-3922-5p, hsa-miR-7-1-3p, hsa-miR-324-5p, hsa-miR-5703, hsa-miR-6130, hsa-miR-6744-5p, hsa-miR-3189-5p, hsa-miR-5094,
hsa-miR-1178-5p, hsa-miR-6856-5p, hsa-miR-4457, hsa-miR-5010-5p, hsa-miR-4756-5p, hsa-miR-6133, hsa-miR-7977, hsa-miR-326, hsa-miR-6809-3p, hsa-miR-877-3p, hsa-miR-105-5p, hsa-miR-32-5p, hsa-miR-3935, hsa-miR-1827, hsa-miR-6833-3p, hsa-miR-3934-3p, hsa-miR-218-5p, hsa-miR-6788-5p, hsa-miR-6870-5p, hsa-miR-6825-5p, hsa-miR-4253, hsa-miR-548aj-5p, hsa-miR-542-3p, hsa-miR-320a-3p, hsa-miR-122-5p,
hsa-miR-548aw, hsa-miR-26b-5p, hsa-miR-3201, hsa-miR-100-5p, hsa-miR-451a, hsa-miR-148b-5p, hsa-miR-6766-5p, hsa-miR-7515, hsa-miR-544b, hsa-miR-3663-5p, hsa-miR-762, hsa-miR-30e-3p, hsa-miR-3654, hsa-miR-3192-5p, hsa-miR-6833-5p, hsa-miR-630, hsa-miR-7853-5p, hsa-miR-651-3p, hsa-miR-4257, hsa-miR-6124, hsa-miR-4716-3p, hsa-miR-4644, hsa-miR-7854-3p, hsa-miR-371b-5p, hsa-miR-136-5p,
hsa-miR-924, hsa-miR-6499-3p, hsa-miR-34b-5p, hsa-miR-2392, hsa-miR-1253, hsa-miR-4252, hsa-miR-519d-5p, hsa-miR-650, hsa-miR-6818-5p, hsa-miR-92a-3p, hsa-miR-1909-5p, hsa-miR-3929, hsa-miR-181a-2-3p, hsa-let-7b-5p, hsa-miR-3976, hsa-miR-4753-3p, hsa-miR-4665-5p, hsa-miR-6715b-5p, hsa-miR-3662, hsa-miR-4476, hsa-miR-627-3p, hsa-miR-1301-3p, hsa-miR-6757-5p, hsa-miR-6741-3p, hsa-miR-3678-3p,
hsa-miR-4757-5p, hsa-miR-4516, hsa-miR-221-3p, hsa-miR-5582-5p, hsa-miR-3180-5p, hsa-miR-3200-5p, hsa-miR-3175, hsa-miR-4328, hsa-miR-5695, hsa-miR-1182
